Organism: Homo sapiens
Source: TFLink, small-scale evidence

Targets (19):
- COL1A2 (collagen type I alpha 2 chain): chromatin immunoprecipitation assay, inferred by curator [HTRI, TRRUST]; PMID 23079621, 16464847, 29087512, 22900683
- CR2 (complement C3d receptor 2): chromatin immunoprecipitation assay, electrophoretic mobility shift assay, inferred by curator [HTRI]; PMID 12444129, 22900683
- HDAC2 (histone deacetylase 2): inferred by curator [TRRUST]; PMID 16464847, 29087512
- HLA-DMA (major histocompatibility complex, class II, DM alpha): chromatin immunoprecipitation assay, inferred by curator [GTRD, KEGG_via_DoRothEA, ReMap, TRRUST]; PMID 29126285, 27899662, 7495736, 27924024, 11258423, 29087512
- HLA-DMB (major histocompatibility complex, class II, DM beta): chromatin immunoprecipitation assay, inferred by curator [GTRD, KEGG_via_DoRothEA, ReMap, TRRUST]; PMID 29126285, 27899662, 7495736, 27924024, 11258423, 29087512
- HLA-DOA (major histocompatibility complex, class II, DO alpha): chromatin immunoprecipitation assay, inferred by curator [GTRD, KEGG_via_DoRothEA, ReMap, TRRUST]; PMID 29126285, 27899662, 27924024, 11258423, 29087512
- HLA-DOB (major histocompatibility complex, class II, DO beta): chromatin immunoprecipitation assay, inferred by curator [GTRD, KEGG_via_DoRothEA, ReMap, TRRUST]; PMID 29126285, 27899662, 27924024, 11258423, 29087512
- HLA-DPA1 (major histocompatibility complex, class II, DP alpha 1): chromatin immunoprecipitation assay, inferred by curator [GTRD, KEGG_via_DoRothEA, TRRUST]; PMID 27924024, 29087512, 11258423, 27899662
- HLA-DPB1 (major histocompatibility complex, class II, DP beta 1): chromatin immunoprecipitation assay, inferred by curator [GTRD, KEGG_via_DoRothEA, ReMap, TRRUST]; PMID 29126285, 27899662, 27924024, 11258423, 29087512
- HLA-DQA1 (major histocompatibility complex, class II, DQ alpha 1): chromatin immunoprecipitation assay, inferred by curator [GTRD, KEGG_via_DoRothEA, ReMap, TRRUST]; PMID 29126285, 27899662, 27924024, 11258423, 29087512
- HLA-DQA2 (major histocompatibility complex, class II, DQ alpha 2): inferred by curator [KEGG_via_DoRothEA, TRRUST]; PMID 29087512, 11258423, 27899662
- HLA-DQB1 (major histocompatibility complex, class II, DQ beta 1): inferred by curator [KEGG_via_DoRothEA, TRRUST]; PMID 29087512, 11258423, 18723135, 27899662
- HLA-DQB2 (major histocompatibility complex, class II, DQ beta 2): chromatin immunoprecipitation assay, inferred by curator [GTRD, ReMap, TRRUST]; PMID 27924024, 29087512, 29126285, 11258423
- HLA-DRA (major histocompatibility complex, class II, DR alpha): chromatin immunoprecipitation assay, inferred by curator [GTRD, IntAct_via_DoRothEA, KEGG_via_DoRothEA, ReMap, TRRUST]; PMID 29126285, 24234451, 27899662, 11258423, 27924024, 7744245 and 1 more
- HLA-DRB1 (major histocompatibility complex, class II, DR beta 1): chromatin immunoprecipitation assay, inferred by curator [GTRD, KEGG_via_DoRothEA, ReMap, TRRUST]; PMID 29126285, 27899662, 27924024, 11258423, 18723135, 29087512
- HLA-DRB3 (major histocompatibility complex, class II, DR beta 3): inferred by curator [KEGG_via_DoRothEA, TRRUST]; PMID 29087512, 11258423, 27899662
- HLA-DRB4 (major histocompatibility complex, class II, DR beta 4): inferred by curator [KEGG_via_DoRothEA, TRRUST]; PMID 29087512, 11258423, 27899662
- HLA-DRB5 (major histocompatibility complex, class II, DR beta 5): chromatin immunoprecipitation assay, inferred by curator [GTRD, KEGG_via_DoRothEA, ReMap, TRRUST]; PMID 29126285, 27899662, 27924024, 11258423, 29087512
- IFNG (interferon gamma): inferred by curator [TRRUST]; PMID 29087512, 12968017

Transcription factor: RFX5 (regulatory factor X5)
